PPDPF (Homo sapiens): relations recorded in curated interaction databases

PPDPF interacts with BABAM2 (BioGRID) [PMID 34975328]; CTSC (BioGRID) [PMID 34975328]; DDB1 (BioGRID) [PMID 34031390]; DNAJB1 (BioGRID) [PMID 34975328]; GLMN (BioGRID) [PMID 34975328]; MT2A (BioGRID) [PMID 34975328]; PLSCR1 (BioGRID) [PMID 34975328]; PRMT1 (BioGRID) [PMID 34975328]; RPTOR (BioGRID) [PMID 34031390]; TRIP6 (BioGRID) [PMID 34975328].